Organism: Mus musculus
Source: Mouse Genome Informatics, Mammalian Phenotype annotations of single-gene genotypes

Genes whose perturbation gives this phenotype (3):
- Tbx1 (T-box 1): Tbx1<tm1Bld>/Tbx1<tm1Bld> PMID:11971873
- Rxra (retinoid X receptor alpha): Rxra<tm1.1Pcn>/Rxra<tm1.1Pcn> PMID:19255444
- Hspg2 (perlecan (heparan sulfate proteoglycan 2)): Hspg2<tm1Ref>/Hspg2<tm1Ref> PMID:12142349

Phenotype: abnormal conotruncus septation
anomaly in the process in which the conotruncus separates into the conus cordis, which will give rise to the outflow regions of the ventricles, and the truncus arteriosus which will be divided into proximal ends of the ascending aorta and pulmonary trunk
Identifier: MP:0010584
Synonyms: abnormal conotruncal septation
Parent terms: is a abnormal conotruncus morphology
